microRNA: gga-miR-6548-5p
Species: Gallus gallus
Database: miRDB v6.0
Method: targets predicted by MirTarget, scored from 50 to 100; a score above 80 is most likely real

Predicted targets, score 80 to 90 (118):
- CLK3 (CDC like kinase 3)
- NMT2 (N-myristoyltransferase 2)
- HCFC2 (host cell factor C2)
- NEXMIF (neurite extension and migration factor)
- TANGO2 (transport and golgi organization 2 homolog)
- KIAA1217 (KIAA1217)
- RPS6KA1 (ribosomal protein S6 kinase A1)
- DPY30 (dpy-30, histone methyltransferase complex regulatory subunit)
- TXNL4A (thioredoxin like 4A)
- SEC23B (Sec23 homolog B, coat complex II component)
- NEK3 (NIMA related kinase 3)
- RFX7 (regulatory factor X7)
- HSD17B2 (hydroxysteroid 17-beta dehydrogenase 2)
- OSTC (oligosaccharyltransferase complex non-catalytic subunit)
- ZNF518A (zinc finger protein 518A)
- NBL1 (neuroblastoma 1, DAN family BMP antagonist)
- MTX3 (metaxin 3)
- CCDC85A (coiled-coil domain containing 85A)
- RIT2 (Ras like without CAAX 2)
- FAM168B (family with sequence similarity 168 member B)
- TMPRSS3 (transmembrane serine protease 3)
- PRKD1 (protein kinase D1)
- COPS3 (COP9 signalosome subunit 3)
- TMCC3 (transmembrane and coiled-coil domain family 3)
- ZNF652 (zinc finger protein 652)
- SPPL3 (signal peptide peptidase like 3)
- UBE2R2L (ubiquitin conjugating enzyme E2 R2)
- PTAR1 (protein prenyltransferase alpha subunit repeat containing 1)
- HTR7 (5-hydroxytryptamine (serotonin) receptor 7, adenylate cyclase-coupled)
- ASXL1 (additional sex combs like 1, transcriptional regulator)
- AP3S1 (adaptor related protein complex 3 sigma 1 subunit)
- SLC7A11 (solute carrier family 7 member 11)
- ACKR3 (atypical chemokine receptor 3)
- SS18L1 (SS18L1, nBAF chromatin remodeling complex subunit)
- TMEM59 (transmembrane protein 59)
- DAB2 (DAB adaptor protein 2)
- PTPRT (protein tyrosine phosphatase, receptor type T)
- KCNJ8 (Potassium inwardly rectifying channel subfamily J member 8)
- KLF10 (Kruppel-like factor 10)
- HAT1 (histone acetyltransferase 1)
- SSFA2 (sperm specific antigen 2)
- WDR27 (WD repeat domain 27)
- EFHD2 (EF-hand domain family member D2)
- HLCS (holocarboxylase synthetase)
- PPM1A (protein phosphatase, Mg2+/Mn2+ dependent 1A)
- MPP6 (membrane palmitoylated protein 6)
- BTBD11 (BTB domain containing 11)
- AP1G1 (adaptor related protein complex 1 gamma 1 subunit)
- GAB3 (GRB2 associated binding protein 3)
- ERMP1 (endoplasmic reticulum metallopeptidase 1)
- GPI (glucose-6-phosphate isomerase)
- TNFRSF1B (TNF receptor superfamily member 1B)
- DCAF7 (DDB1 and CUL4 associated factor 7)
- TRAK1 (trafficking kinesin protein 1)
- ZFHX4 (zinc finger homeobox 4)
- GLT8D1 (glycosyltransferase 8 domain containing 1)
- AKAP11 (A-kinase anchoring protein 11)
- BIRC6 (baculoviral IAP repeat containing 6)
- XKR6 (XK related 6)
- DOPEY2 (dopey family member 2)
- LOC107051846 (uncharacterized LOC107051846)
- SOGA1 (suppressor of glucose, autophagy associated 1)
- DCBLD1 (discoidin, CUB and LCCL domain containing 1)
- MTMR8 (myotubularin related protein 8)
- IDS (iduronate 2-sulfatase)
- TFPI2 (tissue factor pathway inhibitor 2)
- DDX4 (DEAD-box helicase 4)
- NVL (nuclear VCP-like)
- ARMC8 (armadillo repeat containing 8)
- KIAA1958 (KIAA1958)
- SOX30 (SRY-box 30)
- CUL3 (cullin 3)
- MIER3 (MIER family member 3)
- SLC39A13 (solute carrier family 39 member 13)
- SCUBE2 (signal peptide, CUB domain and EGF like domain containing 2)
- TBC1D23 (TBC1 domain family member 23)
- STX1A (syntaxin 1A)
- NAPEPLD (N-acyl phosphatidylethanolamine phospholipase D)
- CCDC88A (coiled-coil domain containing 88A)
- RGS7 (regulator of G protein signaling 7)
- ASAH1 (N-acylsphingosine amidohydrolase (acid ceramidase) 1)
- UROS (uroporphyrinogen III synthase)
- ERCC6L2 (ERCC excision repair 6 like 2)
- MSANTD4 (Myb/SANT DNA binding domain containing 4 with coiled-coils)
- SATB1 (SATB homeobox 1)
- LEPROTL1 (leptin receptor overlapping transcript like 1)
- APH1A (aph-1 homolog A, gamma-secretase subunit)
- ATP8A2 (ATPase phospholipid transporting 8A2)
- HNRNPA3 (heterogeneous nuclear ribonucleoprotein A3)
- CD274 (CD274 molecule)
- AKAP6 (A-kinase anchoring protein 6)
- RORA (RAR related orphan receptor A)
- UNC5D (unc-5 netrin receptor D)
- PDZD8 (PDZ domain containing 8)
- FGF13 (fibroblast growth factor 13)
- C9orf85 (chromosome 9 open reading frame 85)
- ZNF608 (zinc finger protein 608)
- RNF149 (ring finger protein 149)
- NKX2-1 (NK2 homeobox 1)
- RELN (reelin)
- DPYSL3 (dihydropyrimidinase like 3)
- HMGCL (3-hydroxymethyl-3-methylglutaryl-CoA lyase)
- MBP (myelin basic protein)
- RB1CC1 (RB1 inducible coiled-coil 1)
- PAK2 (p21 (RAC1) activated kinase 2)
- INFG (interferon gamma)
- CENPQ (centromere protein Q)
- ARSK (arylsulfatase family member K)
- GGNBP2 (gametogenetin binding protein 2)
- STX17 (syntaxin 17)
- TTF2 (transcription termination factor 2)
- CBX8 (chromobox 8)
- FOXJ2 (forkhead box J2)
- SRSF1 (serine and arginine rich splicing factor 1)
- RAB26 (RAB26, member RAS oncogene family)
- TNFAIP8L3 (TNF alpha induced protein 8 like 3)
- PAPD4 (poly(A) RNA polymerase D4, non-canonical)
- NPAS2 (neuronal PAS domain protein 2)

Predicted targets, score 90 to 100 (50):
- PHYHIPL (phytanoyl-CoA 2-hydroxylase interacting protein like)
- RFTN2 (raftlin family member 2)
- AEBP2 (AE binding protein 2)
- RNF5 (ring finger protein 5)
- YWHAB (tyrosine 3-monooxygenase/tryptophan 5-monooxygenase activation protein beta)
- PPM1G (protein phosphatase, Mg2+/Mn2+ dependent 1G)
- DIP2B (disco interacting protein 2 homolog B)
- SELENOT (selenoprotein T)
- LRP6 (LDL receptor related protein 6)
- TMEM167A (transmembrane protein 167A)
- SAMD8 (sterile alpha motif domain containing 8)
- FGD6 (FYVE, RhoGEF and PH domain containing 6)
- CMTM8 (CKLF like MARVEL transmembrane domain containing 8)
- ROBO2 (roundabout guidance receptor 2)
- ANKRD10 (ankyrin repeat domain 10)
- MED17 (mediator complex subunit 17)
- CPSF6 (cleavage and polyadenylation specific factor 6)
- CNOT6L (CCR4-NOT transcription complex subunit 6 like)
- ZFYVE19 (zinc finger FYVE-type containing 19)
- POU2F1 (POU class 2 homeobox 1)
- PLXNC1 (plexin C1)
- PFDN4 (prefoldin subunit 4)
- RCOR1 (REST corepressor 1)
- NFIA (nuclear factor I A)
- ARHGAP21 (Rho GTPase activating protein 21)
- CCDC93 (coiled-coil domain containing 93)
- GRM3 (glutamate metabotropic receptor 3)
- MARCHF6 (membrane associated ring-CH-type finger 6)
- ADGRB3 (adhesion G protein-coupled receptor B3)
- TM7SF3 (transmembrane 7 superfamily member 3)
- SLC22A23 (solute carrier family 22 member 23)
- JMJD4 (jumonji domain containing 4)
- IGSF11 (immunoglobulin superfamily member 11)
- SLC36A4 (solute carrier family 36 member 4)
- NR3C2 (nuclear receptor subfamily 3 group C member 2)
- CASD1 (CAS1 domain containing 1)
- FDFT1 (farnesyl-diphosphate farnesyltransferase 1)
- FRS2 (fibroblast growth factor receptor substrate 2)
- OTUD7A (OTU deubiquitinase 7A)
- CYP24A1 (cytochrome P450 family 24 subfamily A member 1)
- KMT5B (lysine methyltransferase 5B)
- FAM179B (family with sequence similarity 179 member B)
- SEPTIN7 (septin 7)
- CLEC16A (C-type lectin domain family 16 member A)
- CHRAC1 (chromatin accessibility complex 1)
- STK17A (serine/threonine kinase 17a)
- FSHB (follicle stimulating hormone beta subunit)
- ZDHHC21 (zinc finger DHHC-type containing 21)
- GOLT1B (golgi transport 1B)
- AMPD3 (adenosine monophosphate deaminase 3)

Transcript models since retired from RefSeq, score 80 or more (142):
- XM_015286766
- XM_015293332
- XM_417344
- XM_015280413
- XM_015278496
- XM_015277316
- XM_015279670
- XM_004940823
- XM_015278799
- XM_004939307
- XM_015296783
- XM_015298535
- XM_015289542
- XM_015278664
- XM_015282030
- XM_015298613
- XM_015279003
- XM_015289543
- XM_015296516
- XM_015286764
- XM_015296786
- XM_015296784
- XM_015291329
- XM_015281844
- XM_015281846
- XM_015285434
- XM_015292876
- XM_015289544
- XM_015283765
- XM_015278887
- XM_015281927
- XM_004938752
- XM_421853
- XM_015298564
- XM_015286765
- XM_015285134
- XM_015298560
- XM_015298603
- XM_004946986
- XM_015288395
- XM_015298609
- XM_015275250
- XM_015281731
- XM_015284722
- XM_015281729
- XM_015284488
- XM_015283475
- XM_015292012
- XM_015280708
- XM_015278522
- XM_015283642
- XM_015298556
- XM_015276101
- XM_004942685
- XM_015286769
- XM_015283763
- XM_015298618
- XM_015291332
- XM_015291426
- XM_015298548
- XM_015291331
- XM_424482
- XM_015280698
- XM_015283762
- XM_015278187
- XM_015284721
- XM_015296785
- XM_015280105
- XM_015289547
- XM_015280412
- XM_015298532
- XM_015276025
- XM_015289456
- XM_004939917
- XM_015291327
- XM_015287356
- XM_015289577
- XM_015298594
- XM_421969
- XM_015281926
- XM_015275327
- XM_015279004
- XM_015275131
- XM_015291988
- XM_015289408
- XM_015275956
- XM_015275556
- XM_015276011
- XM_004949695
- XM_015291334
- XM_015298573
- XM_015287963
- XM_416334
- XM_015291330
- XM_015283946
- XM_015291781
- XM_015278653
- XM_015291427
- XM_015289579
- XM_004946993
- XM_015275252
- XM_015283761
- XM_015276014
- XM_015277314
- XM_015299443
- XM_015281430
- XM_015289409
- XM_015279651
- XM_015278888
- XM_015298628
- XM_004938836
- XM_015281732
- XM_004942684
- XM_004942683
- XM_015284730
- XM_015282028
- XM_015277315
- XM_015286763
- XM_015276099
- XM_004946990
- XM_015281730
- XM_015286762
- XM_015283478
- XM_015276619
- XM_015298528
- XM_015278889
- XM_015277410
- XM_015275249
- XM_015296788
- XM_015289545
- XM_015282033
- XM_015288394
- XM_015286823
- XM_015284052
- XM_015277581
- XM_015286767
- XM_015281845
- XM_015299442
- XM_015284057
- XM_004937324
- XM_015299362
- XM_015299768
